MYRF (myelin regulatory factor)
Homo sapiens, ChEA3 tissue library, prostate

Content: genes co-expressed with the factor in samples of this tissue

Co-expressed genes (300):
TMT1B, ADSS1, PEG10, ASB9, CGB2, CILP2, FEM1AP2, GRIN2D, PCDHA2, FNDC11, CGN, GPR162, ANP32E, CLRN3, GFY, AC010091.1, VWA5B2, PAX6, GOLGA8H, RASGEF1A, CLIP2, TM4SF5, PON1, PRR13, PRSS41,
BDNF, TNNI3, ERCC2, IQGAP3, ASIC1, AIFM3, SGCE, MYL6B, VIL1, GRM8, SV2A, CCND1, JPH3, ICAM5, RP11-402P6.15, ADGRB1, CIT, SLITRK6, SPTB, A1CF, LRCOL1, GAL3ST1, CDK2, DDX43P3, CTB-60B18.6,
BECN2, AC255093.1, IQSEC2, RALGPS2, MAGEL2, MELTF, ZNF729, SSX2, MAPKAPK2, GUCY2D, PNMA2, RIOX1, RP11-22B23.1, SLC39A1, MROH6, GPHN, ABCC2, ZNF503, KLC2, NHERF4, GABRB1, NKX2-5, COQ10A, SSX3, LOXL2,
ETNK2, ACY3, CGB1, AGGF1P10, SRRM3, DONSON, RP3-422G23.4, RIBC2, EIF4BP2, EMID1, KCNK15, SMC1B, PRPF31, SFTPD, ABCG4, ULK4P3, PXMP2, ALKBH8, ANKRD33, SSX9P, HNF1A, LPCAT4, DDX11, RHOF, GPR37,
HOXC10, EFNB3, FOXO1B, IL27RA, SHD, SIPA1, YOD1, RP11-407N17.3, ATP1A3, CA11, BMP6P1, CPN1, AF277315.13, ALDH3B1, SPINDOC, PROS1, SART1, PITX3, PLBD1, FEM1AP1, METTL17, MMP17, CTAG1A, CTAG1B, RPRD2,
PPY2P, ADGRE5, HLA-H, SSX2B, AKR1C4, UNG, RHOT1P1, CGB3, SUSD2, SART3, ZNF281, CALY, PAK6, TM6SF2, SRGAP2B, KRAS, HSPA2, FRMD5, ATXN2L, OR51B4, DBX2, LIG1, DRC10, GRAMD1B, YPEL4,
HNF4G, SFXN3, TOP1MT, MGAT5B, LMNB2, MAL2, FOXE1, POLD1, HOXB6, CNTNAP1, HHEX, POLA2, P3H3, URB2, TRIM9, MUC13, FAR2, IGDCC4, RARRES2P11, NRGN, TNNT1, SLC4A2, YWHAEP7, E2F4, FAM111B,
SCN8A, KIF5A, VWA7, PATL1, TFAP2A, HBE1, SCAMP3, RP11-1E11.1, ARMC7, KNOP1P5, IGLVI-56, ANKRD18B, AGAP2, SGK2, RECQL4, GUCY1A2, MTCL1, LAPTM4B, CABYR, ALDH3A2, L3HYPDH, PDE4A, RP11-435I10.3, LMNTD2, SLC6A6,
DUSP13B, POLE, AC255093.2, NANOS1, PLEKHG6, CALCB, PPP1R9B, YY1, HSPD1P18, KRT8P26, NUP107, PYGL, CNOT3, MYEOV, ECEL1P3, SSX6P, CITED2, CDRT15P14, ZNF205, CNIH2, P2RY6, ADAMTS15, RBM19, AIFM2, SLC68A1,
GGA3, RADIL, DHX38, PLOD3, RASA4, RIMS3, NPAS1, VSIR, KCNIP2, UNC93B1, NRSN2, COX15, RP11-100G15.7, POLE2, RELT, ZNF98, AC027612.6, RHBDF2, RP11-261C10.7, IER5L, APLN, GPX4, AC243587.1, HMGN2P5, PCDHA8,
BAHD1, SLCO4A1, BATF2, RP11-746P2.3, MAGEA4, HABP2, ANKRD26P1, RAB15, PRPH, NKX2-4, TMEFF1, PBLD, PITPNM2, FANCA, RP13-16H11.9, TCIRG1, SGCZ, UNC119B, IPO9, HDGF, CALHM2, NAA40, HGF, KRT86, CHRFAM7A,
DDX54, CABLES2, SMARCD1, RADX, KIRREL2, KRT18P7, NRG2, IGFBPL1, GOLGA8T, GSDMD, GTF2H4, SRGAP2, ABCC3, ADAMTSL5, TMED6, ARHGAP11B, PRTFDC1, CST6, MAF1, MAP3K9, C11orf86, RNF166, LL0XNC01-221F2.2, LPGAT1, ASPM
